abnormal circadian regulation of systemic arterial blood pressure
Mus musculus, Mouse Genome Informatics, Mammalian Phenotype annotations of single-gene genotypes

any anomaly in the process in which an organism modulates its blood pressure at different values with a regularity of approximately 24 hours

Identifier: MP:0011022
Parent terms: is a abnormal systemic arterial blood pressure regulation

Genes whose perturbation gives this phenotype (5):
- Bmal1 (basic helix-loop-helix ARNT like 1): Bmal1<tm1Bra>/Bmal1<tm1Bra> PMID:17360665
- Ptgs1 (prostaglandin-endoperoxide synthase 1): Ptgs1<tm1Unc>/Ptgs1<tm1Unc> PMID:15883230
- Tph2 (tryptophan hydroxylase 2): Tph2<tm1Bdr>/Tph2<tm1Bdr> PMID:19520831
- Acvrl1 (activin A receptor, type II-like 1): Acvrl1<tm1Enl>/Acvrl1<+> PMID:26398936
- Clock (clock circadian regulator): Clock<m1Jt>/Clock<m1Jt> PMID:17360665
